# tie1

Organism: Homo sapiens
Source: Harmonizome dataset GeneRIF Biological Term Annotations
Set type: biological term
Association: gene-biological term associations from literature-supported statements describing functions of genes
Measurement: association by literature curation

tyrosine kinase with immunoglobulin-like and EGF-like domains 1. This gene encodes a member of the tyrosine protein kinase family. The encoded protein plays a critical role in angiogenesis and blood vessel stability by inhibiting angiopoietin 1 signaling through the endothelial receptor tyrosine kinase Tie2. Ectodomain cleavage of the encoded protein relieves inhibition of Tie2 and is mediated by multiple factors including vascular endothelial growth factor. Alternatively spliced transcript variants encoding multiple isoforms have been observed for this gene. [provided by RefSeq, Nov 2011] (NCBI Entrez Gene Database, 7075)

Genes (6):
ANGPT1, ANGPT2, ANGPT4, TEK, TIE1, VEGFA
